microRNA set: platelet-derived growth factor receptor-beta signaling pathway (GO:0035791)
Species: Mus musculus
Database: miEAA, GO Annotations indirect mature

microRNAs (8):
mmu-miR-223-3p, mmu-miR-149-5p, mmu-let-7b-5p, mmu-miR-29a-3p, mmu-miR-324-3p, mmu-miR-124-3p, mmu-miR-24-3p, mmu-miR-29b-1-5p
